Organism: Homo sapiens
Source: BloodGen3 blood transcription modules
Method: co-expression across 16 blood transcriptome conditions

Genes (111):
- ACAT1 (acetyl-CoA acetyltransferase 1)
- ACTL6A (actin like 6A)
- AHCY (adenosylhomocysteinase)
- AIFM1 (apoptosis inducing factor mitochondria associated 1)
- AIMP2 (aminoacyl tRNA synthetase complex interacting multifunctional protein 2)
- AKAP7 (A-kinase anchoring protein 7)
- APOBEC3G (apolipoprotein B mRNA editing enzyme catalytic subunit 3G)
- ARL5A (ARF like GTPase 5A)
- BCCIP (BRCA2 and CDKN1A interacting protein)
- BCDIN3D (BCDIN3 domain containing RNA methyltransferase)
- BLOC1S4 (biogenesis of lysosomal organelles complex 1 subunit 4)
- BMI1 (BMI1 proto-oncogene, polycomb ring finger)
- BNIP3 (BCL2 interacting protein 3)
- BRIX1 (biogenesis of ribosomes BRX1)
- CCDC50 (coiled-coil domain containing 50)
- CCNQ (cyclin Q)
- CCSER2 (coiled-coil serine rich protein 2)
- CCT2 (chaperonin containing TCP1 subunit 2)
- CFAP20 (cilia and flagella associated protein 20)
- CNPY2 (canopy FGF signaling regulator 2)
- COPS4 (COP9 signalosome subunit 4)
- COX16 (cytochrome c oxidase assembly factor COX16)
- CSE1L (chromosome segregation 1 like)
- DCTD (dCMP deaminase)
- DCUN1D5 (defective in cullin neddylation 1 domain containing 5)
- DDX19B (DEAD-box helicase 19B)
- DDX21 (DExD-box helicase 21)
- DIMT1 (DIM1 rRNA methyltransferase and ribosome maturation factor)
- DNAJC9 (DnaJ heat shock protein family (Hsp40) member C9)
- EBNA1BP2 (EBNA1 binding protein 2)
- EEF1B2 (eukaryotic translation elongation factor 1 beta 2)
- EEF1E1 (eukaryotic translation elongation factor 1 epsilon 1)
- EI24 (EI24 autophagy associated transmembrane protein)
- EIF2B1 (eukaryotic translation initiation factor 2B subunit alpha)
- EMG1 (EMG1 N1-specific pseudouridine methyltransferase)
- ENOPH1 (enolase-phosphatase 1)
- FAM162A (family with sequence similarity 162 member A)
- FBXO21 (F-box protein 21)
- FH (fumarate hydratase)
- GART (phosphoribosylglycinamide formyltransferase, phosphoribosylglycinamide synthetase, phosphoribosylaminoimidazole synthetase)
- GEMIN6 (gem nuclear organelle associated protein 6)
- GLO1 (glyoxalase I)
- GTF2H5 (general transcription factor IIH subunit 5)
- HACL1 (2-hydroxyacyl-CoA lyase 1)
- HADH (hydroxyacyl-CoA dehydrogenase)
- HINT2 (histidine triad nucleotide binding protein 2)
- HNRNPA0 (heterogeneous nuclear ribonucleoprotein A0)
- HSPE1 (heat shock protein family E (Hsp10) member 1)
- INTS9 (integrator complex subunit 9)
- KLF9 (KLF transcription factor 9)
- KRT10 (keratin 10)
- LETMD1 (LETM1 domain containing 1)
- MED10 (mediator complex subunit 10)
- METTL5 (methyltransferase 5, N6-adenosine)
- MEX3C (mex-3 RNA binding family member C)
- MIS12 (MIS12 kinetochore complex component)
- MRPL15 (mitochondrial ribosomal protein L15)
- MRPL21 (mitochondrial ribosomal protein L21)
- MRPL32 (mitochondrial ribosomal protein L32)
- MRPL35 (mitochondrial ribosomal protein L35)
- MRPL43 (mitochondrial ribosomal protein L43)
- MRPL45 (mitochondrial ribosomal protein L45)
- MRPL46 (mitochondrial ribosomal protein L46)
- MRPS27 (mitochondrial ribosomal protein S27)
- MRPS30 (mitochondrial ribosomal protein S30)
- MRPS33 (mitochondrial ribosomal protein S33)
- NAA20 (N-alpha-acetyltransferase 20, NatB catalytic subunit)
- NAE1 (NEDD8 activating enzyme E1 subunit 1)
- NDUFA9 (NADH:ubiquinone oxidoreductase subunit A9)
- NELFCD (negative elongation factor complex member C/D)
- NIF3L1 (NGG1 interacting factor 3 like 1)
- NIP7 (nucleolar pre-rRNA processing protein NIP7)
- NOA1 (nitric oxide associated 1)
- NXT1 (nuclear transport factor 2 like export factor 1)
- OARD1 (O-acyl-ADP-ribose deacylase 1)
- PDCD2 (programmed cell death 2)
- PDCD5 (programmed cell death 5)
- PEPD (peptidase D)
- PFDN1 (prefoldin subunit 1)
- PHACTR4 (phosphatase and actin regulator 4)
- PIGP (phosphatidylinositol glycan anchor biosynthesis class P)
- PPHLN1 (periphilin 1)
- PRKCQ (protein kinase C theta)
- PWP1 (PWP1 homolog, endonuclein)
- RAB29 (RAB29, member RAS oncogene family)
- RABGGTB (Rab geranylgeranyltransferase subunit beta)
- RCN2 (reticulocalbin 2)
- RPAIN (RPA interacting protein)
- RPF2 (ribosome production factor 2 homolog)
- RPUSD4 (RNA pseudouridine synthase D4)
- SCO1 (synthesis of cytochrome C oxidase 1)
- SKIC8 (SKI8 subunit of superkiller complex)
- SLC25A25 (solute carrier family 25 member 25)
- SNRNP40 (small nuclear ribonucleoprotein U5 subunit 40)
- SNRPC (small nuclear ribonucleoprotein polypeptide C)
- TCEAL4 (transcription elongation factor A like 4)
- TFB2M (transcription factor B2, mitochondrial)
- TGIF1 (TGFB induced factor homeobox 1)
- TIMM21 (translocase of inner mitochondrial membrane 21)
- TMEM126A (transmembrane protein 126A)
- TMEM203 (transmembrane protein 203)
- TOMM20 (translocase of outer mitochondrial membrane 20)
- TSEN15 (tRNA splicing endonuclease subunit 15)
- UQCC2 (ubiquinol-cytochrome c reductase complex assembly factor 2)
- VMA22 (vacuolar ATPase assembly factor VMA22)
- WDR33 (WD repeat domain 33)
- ZC3HC1 (zinc finger C3HC-type containing 1)
- ZCCHC7 (zinc finger CCHC-type containing 7)
- ZFP90 (ZFP90 zinc finger protein)
- ZNF22 (zinc finger protein 22)
- ZNF800 (zinc finger protein 800)

Module: M12.1 Protein modification
Module aggregate: A1
